response to vitamin D
Gallus gallus, Gene Ontology annotations

Any process that results in a change in state or activity of a cell or an organism (in terms of movement, secretion, enzyme production, gene expression, etc.) as a result of a vitamin D stimulus.

Identifier: GO:0033280
Synonyms: response to calciferol
Parent terms: is a response to vitamin; is a response to lipid; is a response to oxygen-containing compound
Child terms with annotated genes: cellular response to vitamin D (5)
Aspect: biological process
Evidence codes: IEA electronic annotation; TAS traceable author statement

Genes annotated directly (1):
- VDR (vitamin D (1,25- dihydroxyvitamin D3) receptor): involved in, TAS PMID:15272054

Genes annotated directly: involved in, IEA (4):
- BGLAP (bone gamma-carboxyglutamate protein)
- SPP1 (secreted phosphoprotein 1)
- CYP24A1 (cytochrome P450 family 24 subfamily A member 1)
- ALPL (alkaline phosphatase, biomineralization associated)

Further genes annotated to more specific terms (4):
- PIM1 (Pim-1 proto-oncogene, serine/threonine kinase)
- SFRP1 (secreted frizzled related protein 1)
- FES (FES proto-oncogene, tyrosine kinase)
- NCOA3 (nuclear receptor coactivator 3)
